Gene list: ParietalLobe
Species: Homo sapiens
Database: Harmonizome dataset BioGPS Human Cell Type and Tissue Gene Expression Profiles
Description: The upper central lobe of the cerebral hemisphere, separated from the temporal lobe below by the lateral sulcus, but continuous at the posterior end of that sulcus, and separated from the frontal lobe by the central sulcus. Behind, it is continuous with the occipital lobe on the lateral surface, but separated from it by the parietooccipital sulcus on the medial surface. (BRENDA Tissue and Enzyme Source Ontology, BTO_0001001)
Set type: cell type or tissue
Association: gene-cell type or tissue associations by differential expression of gene across cell types and tissues
Measurement: gene expression by microarray

High expression (431):
ATP4B, PRRG2, UGT8, ARHGAP32, NCAM1, FLRT1, LUZP4, USP49, COLGALT2, PLLP, PCDH9, C6orf89, HIPK2, TRIM2, GPR37, CNP, GPRC5B, TOP3A, CA14, FRMPD4, MBNL2, MBP, GABRA1, MAS1, HOXD10,
GRIN2A, TBC1D29P, C1orf21, TTLL7, ASPHD1, MOBP, FA2H, CLDND1, KLK6, TEX28, MAPK10, AGAP1, MYRF, PLP1, FGFR2, CDX2, KALRN, NUAK1, BICD1, TMCC1, STMN4, RAPGEF5, LPAR1, SLC48A1, ANK2,
GRIA2, DTNB, VAC14, MAPRE2, ZBTB7B, VSNL1, IRX4, DENND5A, ELAC1, MMP26, PLPPR1, FGF6, TONSL, CRLF2, GJB4, ZNF365, TF, PTPRT, SOX10, SYNJ2, PCDHAC2, SCRG1, TTYH1, ANLN, MYO1A,
CDK5R2, CLTC, GLS, OR2F1, HLF, HSP90AB1, OSBPL1A, CCKBR, SLC39A10, SPRYD7, SLC2A4, VAMP1, APOC4, CAPN3, KCNS1, BACE1, ADRA1D, LARP6, EXTL1, RGS4, SNAP25, CDK5, PPP2R2B, NFASC, MAP3K10,
BRD7P3, MVB12B, MAP1A, FOXL1, TRIM48, HYMAI, CHST5, MOG, NRXN3, ARC, FGF1, LHPP, GRIA3, FFAR3, AKT2, FBXW7, B3GAT1, TTYH2, CALM1, ADARB2, TUBB1, PAQR6, EPHA4, RTN4, ADAM23,
NMUR1, NRXN1, KCNC1, CSTPP1, ADAM11, PDE11A, MAPK8IP3, NIPAL3, SOX2, GAS7, H2AC16, GNG3, EPS15, PRKACB, NSF, SEC14L4, ERMN, SEPTIN7, ZSCAN2, SYT1, FEV, NPM2, SPTBN5, STMN2, PPP1R16B,
SRCIN1, SV2B, TMEM144, RTKN, DCX, FEZ1, SLC25A14, MAG, PRAMEF12, LGI3, PI4KA, PHF24, KIF5C, PIP4K2A, SLC44A1, VNN3P, APLP1, ADIPOR2, MAN2A1, DLG1, WHAMM, CACNB2, RETREG1, CPNE7, CDH12,
PHKG1, GNMT, CALN1, OMG, AHDC1, FAT2, TRPM2, FAIM2, P2RX6, RAB40B, SCRN1, PODXL2, ENPP2, MGC12488, RAC1, THY1, IL1RAPL1, TPPP, ATP6V1E1, SERINC3, PDE8A, FAM168B, SRC, PURA, CCNI,
MAP7D1, FOLH1B, YWHAH, SCN2A, CCKAR, RGL1, PRAF2, DSTYK, TMEM59L, CDC42BPA, ALX3, COX6C, ABCA2, PHLPP1, TMEM187, PIN1P1, EVI2A, RUFY3, DNAJC6, MPP2, ADGRB3, PCNX2, HSPA8, CELA2B, ANK3,
CAMK2N1, DLG2, GPM6B, RUSC2, SYNGR3, ENOPH1, CAMK2G, PTPRN2, PTPRD, CBR1, DNM3, MAPT, ASPA, DNAJC22, LANCL1, CLCN4, SULT4A1, DOP1B, YOD1, IPO13, KIF1B, RAB6B, APBA2, MTMR9, MOAP1,
HTR2A, CNNM1, NAALADL1, DGKI, BTBD8, PSD3, LRRC8B, BCAP29, CERCAM, TRIM44, OR1D2, ASH1L, AKAP6, COPG2IT1, RAP2A, PNLIP, TOLLIP, GRM3, KLF15, PXK, SPP1, VSTM2L, PHLDA3, EPX, PSRC1,
LARP1, OPRPN, YWHAB, KIR2DS3, RTN3, PLA2G4C, DPYSL2, SLCO3A1, BRSK2, SLC25A44, SYP, MDH1, PTK2, RNF220, GABRG2, R3HDM1, CAB39L, KBTBD11, NEU3, ELOVL2, ATXN2, CCK, EPB41L4A, LDB3, PRKCB,
ZNF222, PIN1, LMO4, QDPR, NHLH1, YWHAE, SEZ6L, MAP6D1, FAM234B, ATRN, GNAI1, HIVEP2, DNAJC7, ARHGEF2, FUT9, CAMSAP2, METTL16, EIF4A2, DYNC1I2, LOC284244, AEN, GABBR2, ASCC1, SLC1A3, BMERB1,
GLTP, OPALIN, STAU2, ARAP2, PCSK6, DCLK1, MAP2, PCMT1, BCAN, SCG5, DRC3, PRMT8, COXFA4, APC, CHN2, TSPAN5, GABRA2, PDGFA, KCNJ2, CAMKV, RIN1, DCTN1, HIP1R, SASH1, SLC8A2,
TACC1, SOBP, RAB11FIP2, SLC13A3, PLEKHG6, JPH3, GBA1LP, SEPTIN8, SEPTIN4, SLC22A11, SERP2, SPAG9, BMPR1B, RCE1, PPP3CA, MFSD11, STMN1, MAST3, EXOSC1, DYNC1LI2, SCN2B, MAGI2, NLK, SV2A, PIEZO2,
MTSS2, AK5, GJC2, ROCK2, NGRN, CLIP3, TRPC4, CACNG3, FXYD7, WNK1, CCDC88A, FES, ENC1, KIF3A, LMTK1, PON1, SLC12A6, CACNB4, SLC6A1, MFAP3L, CLSTN3, SLAMF7, S100B, FAM171A1, CHST10,
NDRG2, DYNC1H1, CNDP1, ANKRD11, GARNL3, CFL1, RIMS1, NAV3, ARPP19, GAD2, SCN1B, GAB1, NF1, FOLH1, EFHD1, GDI1, NMNAT2, ATP1A3, OR3A1, CHL1, NDUFS2, MTCL2, PGM2L1, PDZD4, PPFIA2,
PNMA2, B4GALT6, SIRT2, EPB41L3, NRCAM, PLXNB3

Low expression (202):
NOC4L, RBM12, RPL39, SMARCD2, C1orf174, RPL13, MYL12A, ADPGK, ATG2A, PRCP, MAN2B1, FDX1, RPS15A, TOR3A, EXOSC7, P4HA1, YBX3, FZD8, LDAF1, IL2RB, BRD1, COA4, NUP107, RPS19, TMX1,
RPL8, EEF1G, TSG101, MVP, RPLP1, NOP53, THAP12, GCN1, REEP4, RPL13A, POLR1D, RPLP0, GANAB, CDK4, WDR91, TMEM243, ISCA2, CTF1, RPS18, ATRAID, TRIM26, NOAZFP, EIF4A3, RPL9, C1D,
MCL1, MAPK1IP1L, TAAR5, RPS20, SNHG32, NUDT22, ZNF410, RPN2, RPN1, PCID2, PDIA6, GNG5, TMED9, FAM117A, DPM1, PSMG2, BTG1, RPS10, RPL18, SF3B4, RACK1, RPS16, KRTCAP2, P2RY4, SINHCAF,
NSD1, RPL32, LYRM4, HSD17B10, SNRPF, SNRPD3, RPS3, ZBTB32, RPS25, HLA-A, PRDX4, TPT1, RPL24, EEF1D, SNHG5, ILF2, KCMF1, HNRNPAB, RPS28, RPS8, GPA33, MAPK14, CNIH1, HNRNPUL1, RPL12,
SNRPE, ZFAND6, RPL35, SHC1, ENY2, WASF2, AKIP1, RPS3A, ILK, RELA, UBA2, PSMB1, UBA52, RPL37, RPL30, SNRPB2, BTF3, RPS2, TXNRD1, RER1, NT5C2, AAR2, MSN, EBP, RPS7,
IMPDH2, RPL36A, MKNK2, RPL36, SEC13, RPL3, COG3, HIGD2A, NAA16, PTBP1, ADH5, RPS6, LRBA, TMED3, RPSA, SQOR, RPL4, PDXDC1, SEC61B, SEC24B, ALG5, PRDX6, MANF, RPL7A, FLII,
NOP14, EIF3M, ISOC1, ARF6, SLC35A4, HDHD5, CLIC1, CPQ, THAP11, HLA-C, RPS27L, MPST, LBR, ECI2, HEBP2, DUT, PPCS, RPL14, ITPA, CCR4, FAM89A, EIF4A1, MIDN, MRPS27, SNRPG,
KARS1, RGS10, PHF21A, UXT, HMGN1, MKRN1, UPK1A, PCBP2, TRAF1, NUP153, HLA-B, YBX1, EDC4, RPL29, IGF2R, CACNA1H, GUSB, C5orf15, BRI3, DAZAP1, DRAM1, SEC61G, HMGN4, HLA-F, AUP1,
DEDD2, RPL34
